Phenotype: thin myocardium
Species: Mus musculus
Database: Mouse Genome Informatics, Mammalian Phenotype annotations of single-gene genotypes
Description: reduced thickness of the cardiac muscle layer
Identifier: MP:0002652
Parent terms: is a abnormal myocardium layer morphology

Genes whose perturbation gives this phenotype (84):
- 1700021F13Rik (RIKEN cDNA 1700021F13 gene): 1700021F13Rik<em1Smoc>/1700021F13Rik<em1Smoc> PMID:36318802
- Adgrg6 (adhesion G protein-coupled receptor G6): Adgrg6<tm1Apr>/Adgrg6<tm1Apr> PMID:21124978
- Akap13 (A kinase anchor protein 13): Akap13<tm1Segj>/Akap13<tm1Segj> PMID:20139090
- Ankrd17 (ankyrin repeat domain 17): Ankrd17<tm1.1Yty>/Ankrd17<tm1.1Yty> PMID:19619540
- Ate1 (arginyltransferase 1): Ate1<tm1Akas>/Ate1<tm1Akas> PMID:18948421
- B9d1 (B9 protein domain 1): B9d1<tm1a(EUCOMM)Wtsi>/B9d1<tm1a(EUCOMM)Wtsi> PMID:21763481
- Bcar1 (breast cancer anti-estrogen resistance 1): Bcar1<tm1Hhi>/Bcar1<tm1Hhi> PMID:9697697
- Casp8 (caspase 8): Casp8<tm1Yuan>/Casp8<tm1Yuan> PMID:9729047
- Casz1 (castor zinc finger 1): Casz1<Gt(CJ0565)Wtsi>/Casz1<Gt(CJ0565)Wtsi> PMID:25190801
- Cdk13 (cyclin dependent kinase 13): Cdk13<tm1a(EUCOMM)Hmgu>/Cdk13<tm1a(EUCOMM)Hmgu> PMID:31440507
- Cflar (CASP8 and FADD-like apoptosis regulator): Cflar<tm1Mak>/Cflar<tm1Mak> PMID:10894163
- Chd7 (chromodomain helicase DNA binding protein 7): Chd7<tm2a(EUCOMM)Wtsi>/Chd7<tm2a(EUCOMM)Wtsi> PMID:24293546
- Cxadr (coxsackie virus and adenovirus receptor): Cxadr<tm1Rwf>/Cxadr<tm1Rwf> PMID:15864812
- Des (desmin): Des<tm1Cap>/Des<tm1Cap> PMID:10591032
- Dnm1l (dynamin 1-like): Dnm1l<Py>/Dnm1l<+> PMID:20585624
- Ehbp1l1 (EH domain binding protein 1-like 1): Ehbp1l1<tm1a(EUCOMM)Wtsi>/Ehbp1l1<tm1a(EUCOMM)Wtsi>
- Eng (endoglin): Eng<tm1Hma>/Eng<tm1Hma> PMID:10625534
- Ep300 (E1A binding protein p300): Ep300<tm1Reck>/Ep300<+> PMID:14517255
- Fadd (Fas associated via death domain): Fadd<tm1Mak>/Fadd<tm1Mak> PMID:9506948
- Fgfrl1 (fibroblast growth factor receptor-like 1): Fgfrl1<tm1.1Ptew>/Fgfrl1<tm1.1Ptew> PMID:19383940
- Foxc2 (forkhead box C2): Foxc2<tm1.2Tsku>/Foxc2<tm1.2Tsku> PMID:22522965
- Foxm1 (forkhead box M1): Foxm1<tm1Cle>/Foxm1<tm1Cle> PMID:9843684
- Gata4 (GATA binding protein 4): Gata4<tm1Sho>/Gata4<tm1Sho> PMID:11297508; Gata4<tm1Grg>/Gata4<tm1Grg> PMID:22589735
- Gbe1 (1,4-alpha-glucan branching enzyme 1): Gbe1<m1Yty>/Gbe1<m1Yty> PMID:21075835
- Gjc1 (gap junction protein, gamma 1): Gjc1<tm2.1Kni>/Gjc1<tm2.1Kni> PMID:14681043
- Grk2 (G protein-coupled receptor kinase 2): Grk2<tm1Mca>/Grk2<tm1Mca> PMID:8917529
- Hacd2 (3-hydroxyacyl-CoA dehydratase 2): Hacd2<tm1b(EUCOMM)Hmgu>/Hacd2<tm1b(EUCOMM)Hmgu> PMID:36693621
- Hand2 (heart and neural crest derivatives expressed 2): Hand2<tm1Dsr>/Hand2<tm1Dsr> PMID:9171826
- Hbegf (heparin-binding EGF-like growth factor): Hbegf<tm2Mek>/Hbegf<tm2Mek> PMID:14597776
- Hic2 (hypermethylated in cancer 2): Hic2<Gt(RRN127)Byg>/Hic2<+> PMID:24748541
- Hopx (HOP homeobox): Hopx<tm1Eno>/Hopx<tm1Eno> PMID:12297046; Hopx<tm1.1Joe>/Hopx<tm1.1Joe> PMID:12297045
- Itgav (integrin alpha V): Itgav<tm1Hyn>/Itgav<tm1Hyn> PMID:9827803
- Jarid2 (jumonji and AT-rich interaction domain containing 2): Jarid2<Gt(ROSA)1Gel>/Jarid2<Gt(ROSA)1Gel> PMID:10807864
- Jup (junction plakoglobin): Jup<tm1Kem>/Jup<tm1Kem> PMID:8954745
- Kctd10 (potassium channel tetramerisation domain containing 10): Kctd10<tm1.2Zji>/Kctd10<tm1.2Zji> PMID:25401743
- Kras (Kras proto-oncogene, GTPase): Kras<tm1Mok>/Kras<tm1Mok> PMID:9294608
- Lemd2 (LEM domain containing 2): Lemd2<Gt(DD0639)Wtsi>/Lemd2<Gt(DD0639)Wtsi> PMID:25790465
- Lmna (lamin A): Lmna<tm3Stw>/Lmna<tm3Stw> PMID:15972724
- Mapk1 (mitogen-activated protein kinase 1): Mapk1<tm1Moga>/Mapk1<tm1Moga> PMID:14622137
- Mapk14 (mitogen-activated protein kinase 14): Mapk14<tm1Nbr>/Mapk14<tm1Nbr> PMID:10949032
- Mapk7 (mitogen-activated protein kinase 7): Mapk7<tm1Wnt>/Mapk7<tm1Wnt> PMID:12221099; Mapk7<tm1Jsca>/Mapk7<tm1Jsca> PMID:14675480
- Mb (myoglobin): Mb<tm1Wlm>/Mb<tm1Wlm> PMID:11304494
- Med1 (mediator complex subunit 1): Med1<tm1Jkr>/Med1<tm1Jkr> PMID:10747854
- Meox2 (mesenchyme homeobox 2): Meox2<fla>/Meox2<fla>
- Mgrn1 (mahogunin, ring finger 1): Mgrn1<md-nc>/Mgrn1<md-nc> PMID:17075880; Mgrn1<md-2J>/Mgrn1<md-2J> PMID:17075880
- Mrtfb (myocardin related transcription factor B): Mrtfb<tm1Eno>/Mrtfb<tm1Eno> PMID:16204380; Mrtfb<Gt(RRJ478)Byg>/Mrtfb<Gt(RRJ478)Byg> PMID:17183527
- Mycn (Mycn proto-oncogene, bHLH transcription factor): Mycn<tm1Knd>/Mycn<tm1Knd> PMID:8404543; Mycn<tm1Nagy>/Mycn<tm2.1Nagy> PMID:9635194; Mycn<tm1Par>/Mycn<tm1Par> PMID:1459449; 1 more
- Naca (nascent polypeptide-associated complex alpha polypeptide): Naca<tm1Dsr>/Naca<tm1Dsr> PMID:21071677
- Ncoa6 (nuclear receptor coactivator 6): Ncoa6<tm1Pera>/Ncoa6<tm1Pera> PMID:12556486
- Ngf (nerve growth factor): Ngf<tm1.1Blhe>/Ngf<+> PMID:23091165
- Nkx2-5 (NK2 homeobox 5): Nkx2-5<tm1.1Burg>/Nkx2-5<tm1.1Burg> PMID:28302382; Nkx2-5<em1Dsr>/Nkx2-5<em1Dsr> PMID:31147515
- Pabir1 (PP2A A alpha (PPP2R1A) and B55A (PPP2R2A) interacting phosphatase regulator 1): Pabir1<em2Yhua>/Pabir1<+> PMID:36715298
- Pak4 (p21 (RAC1) activated kinase 4): Pak4<tm1Amin>/Pak4<tm1Amin> PMID:14517283
- Pdcd10 (programmed cell death 10): Pdcd10<tm1.1Wami>/Pdcd10<tm1.1Wami> PMID:20371769
- Pdpn (podoplanin): Pdpn<tm1Acgg>/Pdpn<tm1Acgg> PMID:18265012
- Pkd1 (polycystin 1, transient receptor potential channel interacting): Pkd1<tm1Rsa>/Pkd1<tm1Rsa> PMID:11593033
- Plxnd1 (plexin D1): Plxnd1<em1Zho>/Plxnd1<em1Zho> PMID:34791216; Plxnd1<em1Zho>/Plxnd1<+> PMID:34791216
- Pparg (peroxisome proliferator activated receptor gamma): Pparg<tm1Rev>/Pparg<tm1Rev> PMID:10549290; Pparg<tm1Tka>/Pparg<tm1Tka> PMID:10549291
- Ppp2r5c (protein phosphatase 2, regulatory subunit B', gamma): Ppp2r5c<Gt(XP0444)Wtsi>/Ppp2r5c<Gt(XP0444)Wtsi> PMID:24425002
- Prdm6 (PR domain containing 6): Prdm6<tm1.2Jrld>/Prdm6<tm1.2Jrld> PMID:24278461
- Ptpn11 (protein tyrosine phosphatase, non-receptor type 11): Ptpn11<tm1Bgn>/Ptpn11<tm1Bgn> PMID:15273746; Ptpn11<tm7Bgn>/Ptpn11<tm7Bgn> PMID:19251646
- Ptprj (protein tyrosine phosphatase receptor type J): Ptprj<tm1Taka>/Ptprj<tm1Taka> PMID:12588999
- Rb1cc1 (RB1-inducible coiled-coil 1): Rb1cc1<tm1.2Guan>/Rb1cc1<tm1.2Guan> PMID:17015619
- Rbl2 (RB transcriptional corepressor like 2): Rbl2<tm1Mru>/Rbl2<tm1Mru> PMID:9806916
- Rbm20 (RNA binding motif protein 20): Rbm20<em3Wguo>/Rbm20<em3Wguo> PMID:35041844; Rbm20<em3Wguo>/Rbm20<+> PMID:35041844
- Sall4 (spalt like transcription factor 4): Sall4<Gt(XE027)Byg>/Sall4<+> PMID:16380715
- Senp2 (SUMO/sentrin specific peptidase 2): Senp2<Gt(AN0727)Wtsi>/Senp2<Gt(AN0727)Wtsi> PMID:20417598
- Shc1 (src homology 2 domain-containing transforming protein C1): Shc1<tm1Paw>/Shc1<tm1Paw> PMID:10809671
- Smg9 (SMG9 nonsense mediated mRNA decay factor): Smg9<em1(IMPC)J>/Smg9<em1(IMPC)J> PMID:27018474
- Srsf10 (serine and arginine-rich splicing factor 10): Srsf10<tm1Jalm>/Srsf10<tm1Jalm> PMID:19386262
- Tab1 (TGF-beta activated kinase 1/MAP3K7 binding protein 1): Tab1<tm1Geny>/Tab1<tm1Geny> PMID:12464436
- Tcf21 (transcription factor 21): Tcf21<tm2Eno>/Tcf21<tm2Eno> PMID:22573622
- Tdg (thymine DNA glycosylase): Tdg<tm1.1Abc>/Tdg<tm1.1Abc> PMID:21722948
- Tgfbr3 (transforming growth factor, beta receptor III): Tgfbr3<tm1.1Jba>/Tgfbr3<tm1.1Jba> PMID:17704211
- Tmem100 (transmembrane protein 100): Tmem100<tm1.1Ysai>/Tmem100<tm1.1Ysai> PMID:22783020
- Tmod1 (tropomodulin 1): Tmod1<tm1Vmf>/Tmod1<tm1Vmf> PMID:14657235
- Tmsb4x (thymosin, beta 4, X chromosome): Tmsb4x<tm1Prri>/Tmsb4x<tm1Prri> PMID:22723298
- Ttn (titin): Ttn<tm1.1Her>/Ttn<tm1.1Her> PMID:16702235
- Ubp1 (upstream binding protein 1): Ubp1<tm1Jmc>/Ubp1<tm1Jmc> PMID:15282311
- Utf1 (undifferentiated embryonic cell transcription factor 1): Utf1<tm1Okud>/Utf1<tm1Okud> PMID:23874519
- Vcl (vinculin): Vcl<tm1Eda>/Vcl<tm1Eda> PMID:9486805
- Wnk1 (WNK lysine deficient protein kinase 1): Wnk1<Gt(OST38262)Lex>/Wnk1<Gt(OST38262)Lex> PMID:19644017
- Zfpm2 (zinc finger protein, multitype 2): Zfpm2<lil>/Zfpm2<lil> PMID:16103912
- Zmynd11 (zinc finger, MYND domain containing 11): Zmynd11<em1(IMPC)Wtsi>/Zmynd11<em1(IMPC)Wtsi>
